CBF4 (AT5G51990) (part 1 of 3)
Arabidopsis thaliana, AGRIS AtRegNet

DAP-seq targets, PMID 27203113 (8299):
HGPT, ADS1, AT2G42230, STOMAGEN, AT5G22690, AT3G22920, AT5G41450, YLS9, AT1G61150, AT1G20970, NF-YB8, AT5G07940, AT1G62333, NPC2, AT4G24530, DGK2, AT3G53950, AT1G23270, UPL5, KEA6, AT4G29000, AT2G03490, AT1G49220, AT5G44040, SEC14,
WUS, TPR16, CAX2, GRP4, AT4G39050, CRF4, AT5G01380, AT1G68500, AT4G23915, AT5G45113, AT4G36700, AGP15, AT1G73920, AT1G71866, AT3G17140, AT2G25185, AT1G71410, AT3G13370, AT3G48020, LHT7, UCP5, AT3G12000, AT5G05550, AT2G04580, AT1G17030,
AT1G57740, AT5G04420, CPL3, AT5G47600, AT1G30757, AT2G07687, QUL2, AT2G42390, EXPB3, AT1G58590, AT1G31710, AT2G28810, AT1G48890, BLH4, RBL3, AT5G10410, AT2G33630, AT2G36470, AT1G62835, AT2G39610, AT3G12320, AT1G69130, AtPOT1a, AT4G26910, AT3G19650,
TLL1, AT3G46570, APC7, AT5G04440, AT3G61118, AT4G12490, AT2G45750, ACHT2, ATCHX5, AT2G34210, AT2G07360, SCRL22, BRIZ1, AT4G30830, WDR5a, AT3G21130, ANK1, TRS120, AT5G37790, sks8, GPX5, NP3, AT1G35465, AT3G54450, XERICO,
PIL1, AT2G19460, AT5G65205, AT5G65860, AT3G56460, AT5G20810, AT4G25920, AT2G46640, AT2G26455, PDLP8, MEE31, GH3.3, AT3G07120, OSB3, AT3G51930, AT3G51660, MENG, AT5G49790, ATS3, FLA9, SS2, AT4G29120, FIP1[V], EDA10, AT3G45720,
ATG18C, AT5G35510, MES3, LYM1, AT5G44680, AT3G59590, AT2G33420, AT3G18770, AT5G24316, AT3G56810, AT5G60250, XTH7, NEK4, TAF2, AT2G01580, AGC1.5, GASA3, AT5G65130, FMO GS-OX4, LARP1a, AT4G09340, AT5G56460, AT5G61330, AT1G11950, ARP,
NAC050, AT3G52830, SUC1, PRF3, AT4G32220, NEK6, AT1G45140, AT2G19893, AT3G47580, AT3G19480, AT2G40130, AT1G02330, AT4G15740, AT1G68360, AT1G70400, FEI2, AT1G28447, AT3G10405, AT4G13990, AT5G14450, AT3G22968, WRKY14, AT1G62050, HDG11, AT4G37690,
AT1G60400, AT2G34300, NGA1, WIP5, AT5G16380, AT3G57400, AT1G14686, CYS1, MYB100, AT4G31340, AT2G24230, CAM4, AT2G20250, AT2G28690, AT1G14590, AT3G18360, AT2G23690, LRR XI-23, AT1G12320, EDA12, AT4G23470, SQS2, SRP3, AT5G62890, FUG1,
AT1G70990, AT3G53810, AT1G10150, AT1G47520, NodGS, AT4G19730, AT5G51800, GCN2, AT5G07960, HTB2, AT3G26460, AT2G22905, AT3G49440, AT2G48020, CYP98A3, WAVE2, SUVR2, AT1G68600, AT4G10530, AT5G60270, TH8, ARC6, GLOX1, BSK2, DL1C,
AT5G38490, AT2G03000, CSLC5, AT4G34670, CLPS3, AT5G37270, AT5G03545, AT5G17540, AT4G34960, AT5G15000, AT5G02330, AT5G22080, AT4G11550, CHX14, CYP81D8, TLP5, MAN2, AT2G17080, AT3G57780, CYP716A1, AT5G51795, AT2G37240, AT5G62660, AT2G31725, ABCG18,
AT2G29220, AT2G35590, EXPA6, ABCG11, XTH31, RGF4, AT5G65740, AT4G13120, RBCS2B, AT2G40770, BET9, AT5G04690, AT5G45520, AT3G27965, AT5G24170, AT3G51750, TRM9, AT4G09560, AT3G21300, AT2G28085, AT1G10580, PP2-B5, PIN4, AT3G60286, MOS7,
AT5G35370, PAP1, PTAC13, C/VIF2, AT1G69160, AT5G62770, AT5G16280, AT4G13590, EIF2, 4CL1, ASPGB1, AT3G25570, CHX18, AT3G05130, RABB1C, AT1G31240, Tudor2, AT1G76940, ATCSLC08, AT5G17460, CIP7, EMB2423, PLIM2b, PHT1;9, PAP13,
AT2G17540, AT1G66245, AT1G06170, AT4G37250, PRR5, SR34a, AT3G43442, AT4G05030, GH9A1, NIG, TSB2, AT3G55700, FDM3, AT2G39805, ABCI16, PYL6, AT1G70900, AT2G07100, AT3G54802, CYP71A12, MPI7, AT2G22690, NAC100, AT5G07870, XBAT33,
AT4G28811, TLP2, SCL14, IMS1, AT4G16040, SR34, AT5G42860, MC8, AT5G38650, cICDH, ATBETAFRUCT4, ATSTE24, SHM1, ABCI21, AT1G67365, AT5G57700, AT1G44542, AT1G64140, PGSIP8, AT2G14060, AT2G37035, LEJ1, AT4G30970, EXPB1, AT2G43141,
AT2G19130, AT5G23955, HDA9, AT3G02740, AT5G03420, AT1G15870, AT5G26740, SQP2, AT3G13310, ARR11, PPa4, AT4G29030, EME1B, AT3G63445, PLA-I{beta]2, AT2G37310, AT2G31670, AT2G25220, AT5G01230, AT1G28500, TRANS11, STIPL1, LSP1, AT5G47570, AT2G22150,
LHCB3, AT5G25100, BCA4, AT1G58265, FH4, AT5G64480, EXPA4, AT4G04120, AT4G25730, CNX2, AT1G11470, AT3G17710, AT1G29060, IBR5, PFD1, AT1G12380, ATTPPA, AT5G46080, AT1G51040, AT4G38140, ALPHA-SNAP2, OFP13, AT4G28930, AT3G09310, CYP708A2,
PLDBETA1, SVB, AT3G49925, AT1G10865, AT5G05220, BIN2, AT3G20790, ALC, IBR10, AT1G27750, ACR3, AT1G77280, TINY2, AT5G46890, AT3G05100, WOX13, AT2G23850, SNF7.2, AT5G08060, AT5G14110, AT1G11608, AT4G28480, TET6, PIF3, AT1G61590,
AT5G64342, CCT1, AT3G03870, AT1G46552, ARR4, ALB1, PAO1, AT2G36030, PLA2-BETA, AT1G22030, PYL11, XTH20, AT1G47980, AT2G42450, AT4G23080, AT4G10370, AT5G66710, GATA7, AT4G17718, ATCES1, FOLB3, NF-YC2, AT3G43230, NGA4, AT5G23360,
AT2G07811, AT3G02750, S6K2, RABA5b, MBP2, AT1G53950, UBP1A, RANGAP2, AT5G65590, AT3G17920, CBF1, TBL5, AT2G20100, AT4G18660, AT1G59675, AT4G10940, STP6, TRM21, AT3G62320, AT1G72810, PRP40C, AT5G04680, SVL4, CYP77A9, AT5G01850,
BGLU10, AT3G10350, GTE2, SEX1, ABCG38, AT1G76892, ECT5, GAE6, AT3G61420, AMSH1, AT5G43535, AT5G59480, ALD1, AT4G38660, AT1G55590, AT4G39952, AT1G01630, AT4G02940, iqd2, ERF7, AT4G29630, AT4G36980, MEE20, DELTA-VPE, AT5G03660,
AT1G04360, AT3G07270, AT3G18250, AT1G18680, MOT2, AT1G71865, AT3G05260, AT3G09080, AT5G42370, AT3G07940, AT1G35790, AT1G30925, AT5G51180, AT1G53070, AT4G32530, ACR7, AT1G38065, ABCG32, PFA-DSP2, AT1G73875, TT7, AT5G38820, AT1G76020, AT1G71480, NHL12,
RBP45B, AT1G77680, SHN2, 2-Cys Prx B, CYCB1;3, CRCK1, HCF152, PRP1, AT4G23730, HISN5B, FBH2, MYB22, AT3G02620, GCS1, AT3G14060, WRKY24, AT1G01840, H2AXA, AT4G22380, AT1G10140, AFH1, AT2G42290, AT5G11940, AT3G17100, ABCG34,
BGLU28, EXT3, LOX4, AT1G27150, AT2G42320, CYP78A10, AT5G59100, AT2G33620, BOP2, PRK2A, AT5G61570, TIP, AT5G58680, SMAP1, AT4G12790, AT1G24620, AT3G04270, CEL5, ACA10, AT3G56390, RPI2, emb2394, AT3G49200, scpl18, AT4G36032,
LCR31, MSH6, AT1G45234, AT4G31115, AT2G28270, AT5G65400, AT2G20625, AT1G33670, AT2G16750, LEA3, AT5G49280, ZIFL1, AT1G32290, AT5G55875, RAV1, AT1G71690, KCO5, NIP6;1, AT5G44660, TUB4, PAT1, NANA, AT1G73480, GulLO6, AT2G21570,
AT4G36500, NADP-ME2, AT4G38260, dNK, AT1G60150, TCP10, AT3G18930, ZFP3, TPLATE, AT1G27170, RP2, AT1G15125, EXO, LTP5, NAC069, ARR3, MGT4, AT1G72140, PDE331, AT1G45760, ATK3, AT2G27130, AT5G05330, CHL, AT5G06165,
AT4G39345, AT3G47210, AT3G46350, ENODL14, SWEET13, AT4G13330, TCP20, AT2G22088, AT1G14940, AT2G35290, ATRER1C1, NRPB9B, AT1G69760, AT5G21020, SRFR1, ACT8, KAT5, AT-HF, OXS2, SVL5, AT4G15475, FBH4, AT2G18690, AT5G18180, AT3G19020,
ASL9, AT5G14360, AT2G40240, WOX5, VPS25, AT3G09760, AT1G74640, PPC1, AT3G55735, AT5G52660, LDL1, AT2G02660, MTR4, GSTU13, ATHM2, WRKY67, AT3G53990, AT1G20925, AT4G38401, AT4G27590, AT1G32700, AT4G34588, PTAC15, ALDH2B4, AT1G06240,
TUA5, AT3G14800, AT3G06570, AT1G07615, AT1G16350, LCR68, AT5G48480, CHR11, AT1G04560, NBP35, AT5G03140, AT5G40450, ZCF61, AT3G02290, AT4G20325, AT5G21535, AT5G35965, AT1G69580, AT4G20820, AT1G35210, AT1G09880, AT2G27790, AT5G06060, AT5G58020, PGSIP4,
AT1G47440, AT5G01215, AT5G27095, XPO1A, LLG3, RLK4, AT5G66770, EFE, AT5G63930, TRM14, AT5G01030, BGLU16, LOG3, CDC48C, AT3G48195, AT2G38152, AT1G66360, ENODL1, MYB73, RAD51B, NGA2, LRL1, AT1G67650, TBL13, AT4G11290,
AT4G34170, AT4G19720, FRS9, AT2G39795, AT3G53140, AT1G62863, AT1G28135, AT2G46915, AT5G14890, AT1G61030, MIR166e, AT3G06145, CSN5A, AT3G47980, AT1G51540, PELPK1, AT2G01790, NAC064, AT2G33090, CYP709B2, AT5G59260, AT1G56120, RHB1A, CSLC04, AT5G60430,
ABCE2, AT2G38520, CESA2, SQP1, ARFB1C, GT18, AT4G20840, LPLAT1, OCT3, AT1G17970, AT2G46520, AT1G22830, BZO2H1, AT5G24820, AT4G00124, AT3G14820, AT4G14120, AT2G21230, ROPGEF8, GH9B8, XTH6, GAUT10, AT4G24070, AT3G59620, AT1G16650,
AT2G41550, CRF8, RTE1, AT3G52740, AT5G44260, CYP76C4, HVA22D, AHP5, AT4G10520, AT2G05680, MYB119, AT2G12630, TTG1, UGT71C2, AT3G16580, AT5G18610, EB1B, AT2G38590, ANT1, AT2G44340, AT3G55920, PIN5, AT5G57830, COR15B, AT5G40000,
emb2734, AT3G19340, emb1211, PEX6, BEE2, AT4G05071, AT3G19035, AT2G25800, PTL, AT5G43240, AT2G20835, AT2G17860, RD22, AT1G50780, MAN1, NRT1.8, PRA1.B6, AT1G64385, AT3G29430, REV, IQD19, AT1G62970, APG1, AT5G06590, MAP70-1,
AT1G14680, OBP3, AT5G27470, AT3G28855, AT5G66790, emb2731, AT2G43440, AUL1, AT3G55070, ABCG19, eIFiso4G1, MEMB12, ACO2, AT2G46630, AT1G16220, AT5G05820, AT5G27690, scpl23, AT4G00525, UGT72B3, NEK3, AT4G26380, AT1G23390, WVD2, AT2G28150,
CCR4, BSK3, AT1G70250, AT1G02040, AT2G36690, BRCC36A, AT4G18340, AT2G44060, AT1G29760, CYP735A1, AT4G18070, UGT71C3, AT5G18661, AT5G41940, PKp3, AT2G40233, KDTA, scpl25, ATHB13, ATMDAR2, AT4G00955, MTO3, AT3G11100, AT4G35820, Cpn60beta4,
JAX1, ADH1, AT3G02220, ABCF2, AT1G05920, TPX1, AT3G08840, AT2G44940, AT1G64650, AT3G53550, SYP72, UDG4, CRF12, LOS1, NIA1, AT2G40530, AT4G10490, AT5G01780, AT1G04985, AT3G10610, DCL2, AT3G15810, AT4G17480, CESA5, RR23,
AT5G50100, SDR2, CLE3, ABCG5, AT5G14680, NHL3, NOF1, LBD29, AT1G22110, AT2G04150, ADK2, AT2G26690, FH3, AT1G20670, ATR2, KCR2, AT1G43245, ATXRCC1, AT3G27360, ACS5, AT4G16680, LSH10, TPPG, OBE2, ARO1,
AT2G38000, AT1G52100, TMT2, SFP2, AT5G06634, AT2G18480, DTX35, AT5G61990, AT5G09760, AT1G75370, bHLH093, SPA2, AT1G08050, AT4G31980, AT1G26290, AT5G63690, GDU5, SPS2F, AT4G14380, AT5G50150, AT3G05155, AT1G55360, AT1G11210, CAT3, AT3G04715,
MSS1, GAUT15, AT5G35760, SUVR4, AT4G10540, RWA1, AT1G23200, AT1G05562, AT3G44091, AT2G29300, AHL20, AT3G29170, AT2G44175, SDS, AT3G27330, ATG18G, AT3G23170, AT3G13580, AT2G13431, CYP705A13, CYT1, GCR1, SRPK4, AT2G42425, AT1G75800,
AT5G64250, AT4G34480, AT3G55540, HVA22K, AT5G37310, AT1G10750, AT4G14300, PIRL8, WRKY31, KT2/3, AG, MYB45, SERK4, AT2G20010, HIR1, ERF71, AT2G43150, NIC2, PP2C5, AT2G35945, TRM11, AT2G13440, AT1G71950, UBQ7, AT2G22122,
AT3G11380, AT4G02530, AT1G34560, AT2G15300, SBP1, AT5G62280, KP1, ATPC2, AT1G08270, MIR169b, AT2G46040, AT5G41280, AT4G37483, CA2, OEP7, BUB3.1, PAPS3, AT5G24840, LAC16, SRC2, AT5G37145, AT3G04050, AT1G13640, ABC1, AT3G55470,
MDHAR, ATCHX7, HB33, AT2G45610, EMB2271, AT1G30440, AT5G37381, AT2G21440, XTH1, AT1G76380, PFA-DSP3, AT5G07760, AT5G28865, PFK3, AT2G32291, UMAMIT7, AT2G42140, AT1G03220, AT1G69150, AT3G05685, AT4G36840, TSF, AT3G55485, PLDALPHA3, XTH12,
AT5G19095, MIR157a, TLP1, AT3G29330, emb1138, AT3G43580, AT2G38630, AT1G52120, SCL8, AT5G42210, MYB52, AT3G22810, AT1G47915, RTFL2, BGLU1, AT2G27240, ARIA, AT1G55090, TBL41, AT1G80850, AT3G59710, AT1G76954, AT4G23580, AT5G62820, ZFP8,
AT2G29360, AGP10, PPC3, CYP724A1, FBH3, AT2G01720, CLE44, EMB175, ENODL19, AT3G53890, FPF1, RCI2B, AT3G42850, AT2G43420, AGL71, AT4G12432, AT1G51120, AT5G20560, AT1G05380, DFB, UGT84A3, sks3, AT1G76700, SLP1, AT5G55893,
AT5G44350, SAC51, AT5G07315, AT1G78820, AT4G34300, AT1G12938, AT2G14910, AT4G33370, AT3G15395, SPPL2, AT3G49970, AT3G62529, AT5G21910, CAND1, CYP96A4, AT5G07020, AT3G50685, FBS3, AT3G32930, AT5G64790, AT5G63410, TRO, RR22, OXP1, AT4G23420,
RNS1, XIC, AT3G29570, AT4G03063, PBC1, MEE16, CMT1, AT1G17615, AT1G05870, AT1G71730, ABCI10, UBP25, AT5G55040, AT4G33625, NIT2, AT1G31720, VLN3, AT5G55570, KOB1, ERMO2, AT2G02060, AT4G17098, AT3G21330, COR47, AT4G25620,
AT1G24330, SYP71, AT2G40780, GID1C, AT4G22640, GLX1, AT5G45240, YUC8, AT1G76720, EP3, AT1G08800, AT5G52055, AT1G36690, PEPKR2, SCP2, AT2G35345, AT4G08240, AT1G11380, GRF3, AT2G16210, AT5G10830, AT4G31250, AT4G32440, PAB4, AT3G55550,
GolS2, AT3G16850, AT2G26920, AT1G11730, AT1G78310, LpxK, DL1D, GRF6, AT3G22620, AT1G02190, PCL1, AT3G13672, AT1G49490, AT4G11400, AT2G44798, AT5G11420, AT1G26771, PGIP1, AT5G54040, AT2G44120, UMAMIT29, AT3G07200, AT4G37445, ACS3, AT4G29790,
AT1G20132, PERK11, AT1G10280, AGL79, AT1G17744, DGK7, AT5G44320, ACL, AT5G58390, RPS28, PPI1, AT2G19630, TCP9, STY2, AT5G04250, AT1G31175, MGT7, AT2G36920, AT3G21950, AT3G53402, AT3G49220, AT1G17390, NPL41, AT1G17340, BETA-OHASE 1,
AT4G31030, CYP96A10, AT1G56270, ABCC1, AT3G20820, STY1, AT5G01880, AT5G17780, AT1G08210, AT3G28220, IPT6, GBF1, AT5G35570, AtMT4b, AT1G55040, BG3, OFP10, AT5G35935, ASF1B, SDF2, MIR414, GH9C3, AT1G51410, AT5G43450, AT5G53480,
AT3G16670, AT2G47610, AT4G28380, AT4G33980, TBL9, ABCG40, AT5G42955, AT1G31090, AT2G27500, AT4G28405, AT1G01180, CCP2, ARC5, CYP71B5, AT3G19200, NYE1, PME38, SRS2, AT1G63100, AT3G10760, ABR1, AT5G61280, AT1G02020, AT5G39030, RAD4,
AT1G23830, AT5G17650, AT5G64160, AT5G27770, AT1G02660, AT3G27140, LSF1, AT1G07590, SGR9, AT5G51500, AT3G10080, AT5G26680, IDD14, AT5G45920, TRM22, GB2, AT1G16916, GTE6, MSL3, AT3G22955, AT2G07420, NAP, MYB47, AT1G25420, AT1G67310,
MEE26, AT2G26720, AT3G59940, FRK1, AT1G23300, AT2G04495, PMI1, AT1G27090, AT3G09670, OEP16-1, AIL7, BGAL3, AT4G16190, MYB101, AT2G41050, AT5G08360, CASP1, GGPS4, AT5G49180, AT3G20430, cpHsc70-2, AT3G58180, SHA1, AT4G19220, ckl4,
CGR3, XK-2, AT1G72430, AT5G20800, SIG2, TSO1, AT5G44440, AT5G37980, GAD2, HAK5, AT2G15630, AT4G14500, AT1G07473, AT4G38900, DFL1, AT1G50630, AT5G23710, MIR390a, AT3G01760, AT2G41705, EGL3, AT3G28223, AFP1, AT3G01690, AT5G01420,
CYP72C1, AT1G46840, AT3G04840, AT1G51745, AT1G65907, AT3G28310, 4CL8, RMA3, PLP3a, AT1G34480, AT2G25330, AT1G23330, AT4G21020, AT2G15270, AT5G09225, AT2G32040, ATI2, AT4G25400, AT4G10690, TRX5, AT3G62380, AT5G67090, AT1G36105, AT1G30150, DEG1,
AT5G60670, AT4G04420, AT1G56423, MAN5, AT5G57070, AT5G20160, CYP712A2, AT2G37435, PSY1, AT3G45390, AT3G10310, CDR1, FBS1, AT3G26930, AT4G37920, TPPE, AT5G49525, CAT5, AT2G41870, AT5G64120, PAP21, AT5G11460, AT1G08610, FKF1, CYCD4;2,
AT1G01930, AT4G14930, AT5G06930, NRT1.5, MCT2, AT5G46040, LECRKA4.3, AT5G48770, AT3G07080, AT2G27480, ATCSLA09, RAP2.4, AT5G19740, AT1G19390, Plsp2A, AT3G02930, AT2G16881, SDR1, AT5G29560, AT4G39580, AT1G58248, PYL5, AT1G26921, EXPA9, AT5G45720,
AT3G48600, AT4G30240, AT4G38080, AT3G26700, DRIP1, LAS, RD26, AT4G38825, AT1G31940, WRKY30, AT5G42720, FP3, AT5G02450, SNRK2.5, AT3G42950, AT1G72500, SOS3, AT3G11210, AT3G62570, AT2G33220, PGM2, STP12, GLR2.5, UMAMIT26, AT3G01325,
CIPK25, STR16, AT4G17453, AT3G21680, AT1G30730, UGT76E1, AT1G03740, AT1G56670, AT2G14080, BCAT4, AT2G05580, AT3G17712, APG3, AT5G12470, DL1B, AT3G28330, CZF1, AT2G44290, EPF2, AT2G43620, AT3G14431, AT5G35926, AT4G40045, AT2G30780, AT1G25370,
AT3G52748, ARCK1, IRX12, AIF1, AT1G79570, AT4G32378, TCP1, EMB2279, AT1G55880, AT1G53540, Fes1A, AT5G02160, NIMIN-2, EMB1467, NST1, COL3, AT3G61028, AT1G78420, AT2G30680, AT1G01320, AT4G00755, AT1G30660, AT3G51370, AT3G49400, CYP705A8,
AT1G35550, PG1, AT1G63570, GRF9, AT5G58480, AT2G23390, ATCSA-1, PLP3b, AT5G06270, BHLH32, AT5G53588, TMAC2, CIB22, AT2G36325, LRX1, AT5G13548, AT4G22020, XTH13, AAP3, AT3G29630, HDG10, AT1G06750, AT5G43530, BBX16, ASIL2,
CPD, AT1G65490, HDH, AT3G19370, AT4G36000, PYL7, AT3G29070, PUB12, AT2G14860, AT2G45180, CYCD7;1, ARR7, AT1G80133, AT4G14200, KCS11, AT4G10030, AT1G68270, AT1G25530, HB32, AT4G35080, CLE12, AT3G56740, CYP71B30P, AT1G69252, MBD10,
AT1G21330, AT3G09140, MC9, GAUT3, NUDT11, AT5G26912, AT3G56780, ARF17, AT1G04470, SFR2, SWEET1, AT5G12930, AT5G49370, CYP71A19, AGL96, AT3G42810, AT5G42825, AT1G61500, OBP4, AT2G31390, SAM-2, AT1G15490, AT4G11177, AT4G06676, NTF2B,
XTH30, AT1G27030, AT4G09640, AT3G62960, AT5G06540, EXPA10, AT5G66780, KNAT2, AT5G22090, AT2G47120, AIP2, HR4, AT3G20650, UNG, AT4G17780, AT5G44575, CYP86A4, OFP1, AT5G46260, AT5G54050, RAP2.7, AT4G36510, RTFL8, AT1G55790, MIR834,
AT5G45950, AT3G60380, BGAL9, AT5G18380, DIN9, AT1G17830, LPAT2, AT3G08640, AT5G49110, MIS12, PAC, AT3G29680, AT1G22610, MEE47, AT2G10555, SUN1, AT1G16022, RLP34, AT2G27670, AT4G18300, FRS10, OTP86, AT3G52870, CARB, SAMBA,
AGP26, AT1G23610, MEE27, BCA5, RAD9, AT3G08680, AT1G24600, PMAT2, CAK1AT, LARP6b, AT4G10550, AT1G53200, ECR1, AT5G58410, AT3G11880, scpl40, AT1G28304, GSTU6, AT4G24110, TIP3;1, AT4G28650, CEL3, AT2G24530, AT4G15650, TOM2A,
CIPK3, EDA6, AT5G11230, AT3G25260, PXY, CYP71A13, AT1G35570, AT1G33260, AT1G55260, AT2G37580, FBA1, AT3G11530, RPL18, ARI4, AT5G23160, AT4G24090, AT5G23110, USP, AT5G09390, AT2G46690, AT4G38020, AT1G62770, AT2G36110, HTA12, AT3G18145,
RTNLB3, ESP, PFI, CER4, AT3G28321, AT4G02090, AT2G41770, PUB22, AT1G34040, AT5G61880, AT5G04520, LGO, SULTR1;3, AT5G26790, Cand6, GH9B1, bZIP7, RSZ22, HVA22E, IDD11, UMAMIT27, AT3G57760, AT5G61190, AT3G62310, KPHMT1,
AT1G62301, TIP2;2, CYP77A6, AT2G43310, AT5G25950, AT2G15765, KCS2, AT5G13470, AT3G25950, AT3G28260, AT3G60935, NAS2, EMB2756, AT1G63230, AT5G42405, AT4G23520, LEA18, SEC8, AT1G35513, AT3G52055, CML11, AT1G44810, UPL6, LSU3, AT4G16940,
NTRA, AAO2, KCS19, AT4G30250, AT4G25845, CUC3, AT4G10230, AT2G07716, AT5G61710, RABA1g, AT5G24890, AT1G09320, PUR5, TTR1, AT1G01310, AT2G38240, AT1G11370, AT3G51180, TRM6, PBS3, AT2G40230, HAT14, AT5G21280, FZF, AT4G14100,
PSAD-1, AT1G68940, AT3G54460, AT4G15680, AT1G30720, PYL2, NCED5, AT5G66815, CHR5, PRA1.B1, AT2G20110, AT4G14090, AT1G18360, PDF1.4, AT2G03250, AT3G27968, FRB1, ZAR1, ROPGEF11, AT5G64730, SLY2, AT5G16567, AT5G51490, AT4G15690, ORP1D,
LNO1, GPAT1, HSFA3, P5CS1, AT5G18500, AT1G22720, AT5G58830, TAF6B, AT4G38090, AT5G41870, AT2G41170, AT3G29037, AT5G37160, AT1G20490, IQD11, AT5G59450, AT2G01640, ROL5, AT5G24200, AT1G49475, MYB106, DRP3B, AT3G45770, AT1G17680, AT1G31050,
AT5G10730, AT4G29090, DML2, AT5G17150, AT3G44700, AT5G15581, PHYA, AT2G30020, SUT4, AT2G47960, AT1G52660, LBD42, AT1G75460, GA3OX2, AT3G15530, AT2G22802, TIM50, AT4G05370, AT1G67623, GSTU5, WRKY25, UMAMIT42, AT3G09405, AT1G76050, ABCC2,
RAPTOR2, AT1G51172, AT5G39410, AT2G44580, AT4G34560, AT3G49770, AT1G53163, BT3, AT1G25570, AT1G78095, FKD1, ALDH3H1, PES2, CLE43, AT1G79630, AT5G53590, AT3G25727, AT5G06330, GA2OX2, COR413-PM1, AT3G56900, PI4K GAMMA 7, DHAR1, AT1G66500, ENODL2,
AT2G25920, GRP5, CAT4, AT1G35350, AAE12, HP6, CSI1, AT5G51890, AT1G34545, AT3G30835, A/N-InvC, PHOT2, SSL2, AT5G25300, BGLU4, WRKY2, YKT61, AT5G20260, ELF7, RAC3, NAC066, AT5G66260, AGL20, UPM1, AT5G43680,
AT2G28590, AT4G25170, AT5G38720, XIP1, AT1G20750, CYP86A1, AT2G03320, AT3G54200, AT2G21290, AT5G53010, UMAMIT28, AT5G10320, AT1G49460, AT1G10350, AZG2, AT1G68585, RPT1A, AT1G12470, AT1G26720, AT5G41140, FBA5, AT1G09800, ELIP2, AT1G10410, mMDH2,
APO3, AT3G47250, AT1G15450, MES15, TRP1, GID1B, AT1G77640, MIR169e, AT4G11300, AT2G40910, AT1G63960, AT5G43870, BBX14, AT2G42660, SAMC1, AT1G44820, UBP19, BASS2, ZWI, bZIP52, AT4G08330, TPPB, CUC1, AT3G53600, AT5G54980,
bHLH11, AT4G22190, AT5G59613, AT5G13825, LCR67, AT4G03420, AT2G47340, AT5G40540, TCP14, AT5G03380, AT1G52770, AT5G36937, RABA4E, AT1G14450, BZS1, ANTR2, RPSAb, HDA6, AT3G11165, INT4, AT4G24160, AT3G18880, scpl20, CHR24, CTF18,
AT3G04010, AT3G26130, HAM2, AZG1, PIP1;4, TBL28, AT2G39980, AT2G16810, AT1G17620, DGK1, AT3G19010, WAKL3, AT3G05165, IND, AT3G21460, AT5G64910, AT1G26940, pPLAIIIbeta, AT3G49710, AT1G61710, AT1G08985, AT5G12323, AT1G72240, AT1G49230, FMO GS-OX3,
AT5G22555, MPK5, AGL21, LTP2, AT5G13520, SMT2, AT1G64580, AT1G57730, AT5G43230, TLP8, PGR7, AT2G27680, AT1G69050, AT3G01570, MIPS1, AT4G24175, AT5G04160, PP2A-1, AT5G60978, AT1G04030, AT1G38149, AT5G65530, AT4G27290, AT3G48450, BGLU6,
AT1G77480, AT1G08230, AT1G53430, YUC6, AT5G35777, BEE1, AT2G05500, AT4G18650, UGT73B3, AT3G54290, AT1G75600, GTE7, AT5G56240, AT3G53075, MKK6, CKS, AT5G11930, AT1G55221, GDU3, CDL1, AT5G53420, AT5G60190, AT1G05340, FLA16, AT1G48745,
GAD3, CRF2, APS2, AT3G17130, AT1G79170, AAE5, AT5G51280, AT2G45685, CHX26, AT5G66840, AT1G01471, AT3G53930, NAGS1, AT2G34060, AT5G09850, AT4G11845, AT4G00467, AT5G15750, MYB3R-3, VEP1, UMAMIT31, AT1G25510, AT1G63730, MTO1, PDIL1-3,
AT1G51370, ATS1, EML3, HDG1, AT2G25280, AT3G03855, HB-3, PYL12, BGLU47, GH9B5, SK13, LCR72, AT5G55330, AT1G54660, AT1G50450, AT3G16530, EMB2759, AT1G11930, AT5G48270, AT2G33690, AT1G04660, AT3G03070, AT5G38050, ABI4, AT5G35780,
SGP2, AT1G56130, AT3G27110, COB, OEP37, XND1, AT5G17590, AT3G46650, AT5G40316, AK-LYS1, AT4G33920, RHD1, AT1G54095, AT1G75420, PAB6, AT3G28820, BOP1, LBD18, AT5G07970, ERF12, LUP1, AT5G63990, AT1G67760, AT1G71828, DEP,
AT4G16560, AT1G52460, AT3G50376, MCM10, UGT72E1, SPS2, AT2G24300, CRK29, ACA9, AT2G24130, AT4G32780, CFM2, AT3G55590, AT1G76580, AT3G45275, MYB3R-4, LHCB6, AT3G11490, AT5G53905, AT5G06050, AT3G47370, AT2G28220, AT5G25400, ERL2, AT4G11200,
CESA6, SPHK1, AT1G78230, AT4G24760, SCRL23, AT3G61200, CIP8, LBO1, AT2G23120, sks12, WOX2, MIA40, AT4G23540, AT3G29240, AT4G26870, AT2G24480, MYB56, AT4G23930, AT1G28070, AT2G16760, AT1G09590, AT3G60110, AT5G43950, AT1G28690, AT4G36970,
AT1G30250, AT5G35100, WRKY8, AT5G19700, ABCB22, MSRB7, TRM10, AT2G39415, AT1G10747, AT5G45230, AT3G11320, AT2G40990, AT3G15548, AT3G06125, IRX14-L, AT5G56975, ARA4, RLP19, IDD5, AT5G44286, AT4G38760, AT1G23240, BTI3, RPN8A, FLA7,
AT5G44417, TBL2, PYL13, AT1G72210, RUB3, CCD8, AT1G19835, AT1G02360, AT3G59880, AT1G14670, AT3G50280, BGLU29, AT1G07870, OBP1, AT1G61100, AT4G15980, CSY3, AT2G41610, AT4G29400, AT2G47680, AT5G57887, AT1G74410, AT3G46860, AT2G45820, TMT1,
AT5G15640, AT3G57450, FOLT1, AT2G39280, GPX6, AT1G19290, SIP1A, VHA-A, AT2G18570, TEM1, NAK, AT5G25530, AT1G55152, SFC, ERD14, RGLG1, AT1G80980, ERF8, AGL42, TBL25, AT2G27229, AT3G25600, emb2458, AT5G66500, AT5G40490,
AT3G22415, AT3G46360, AT3G52680, PLC1, AT2G25130, AT3G01450, PRA1.G2, AT3G25030, MEE21, CINV1, NAC058, AT5G60840, AT4G01505, GIP1, AT2G29800, SOT7, BBX15, JMJD5, HB-1, BTI1, AT5G54045, MT2A, AT3G49980, AT5G63100, AT1G13370,
ATK2, AT5G41760, AT3G48208, AT5G53050, CYP98A9, PSEUDOSRKA, cPT5, AT3G07870, ACA.l, AT2G38710, GLR1.1, AT4G04630, AT3G54804, AT1G78480, AT3G04855, Toc90, AT3G51090, AT5G22150, AT1G64290, AT5G17340, RP1, RFC2, YUC3, AT4G28410, AT2G46930,
AT5G13810, AT2G34250, UBC13, SSI2, AT1G65090, AT1G07220, STN8, CRK41, AT4G17470, BAG7, AT4G16550, UBL5, AT5G36100, AT5G12460, AT5G54790, AT2G46550, EMB1687, AT4G03816, AT1G61850, AT4G12382, AT5G22430, ANAC087, AT1G47280, NUDX19, TET9,
RBOHD, UBQ12, GLDH, AT4G09760, GK-1, RLP43, AT3G46070, PAR2, AT1G13970, AT4G13440, AT1G58037, NAC061, AT4G17420, AT3G14560, AT5G49220, MGL, AT4G04340, SADHU10-1, EXO70H7, AT5G06980, GAMT2, AT5G42053, AT3G28155, MIR2111a, AT3G29800,
AT3G22970, AT5G19960, MSL4, AT2G40815, SHV3, AT1G36730, AT3G57440, AT4G09580, ATSPO11-1, AT4G13400, AT1G10820, AT3G10130, IDL5, AT4G27050, RBP31, NKS1, AT5G17250, AT5G18370, AT3G44410, GATL7, AT5G23350, TOC64-V, AT1G05790, CSLG1, AT1G43010,
AT2G44660, AT5G40900, EDA31, AT5G01750, AT5G11325, WNK10, AT5G54630, C/VIF1, AT2G41225, AGC2-1, AT1G73180, PGSIP3, PYD1, NSH5, AT1G31300, AT1G57550, KAK, AT5G64541, NDB4, AT3G52470, CLPS5, AT5G49440, NAC048, AT5G22070, AT1G12100,
AT1G66990, AT4G15755, AT5G53750, ABCG33, AT3G17850, KIN2, AT1G51805, AT3G06620, AT1G76910, NPH4, AT1G30080, EXPA12, ATGLR1.2, AT4G38810, AT5G49120, AT5G27920, RS31, TBL7, IDD4, AT2G42310, AT2G18070, LEA14, AT5G64341, RLP36, TTL4,
ERD2, XYL4, AT2G24255, RCE1, AT1G53633, FT1, TPPI, AT2G36970, CYP86A2, AT1G03620, MEE40, AT1G17540, NAC049, ABI2, ENODL17, AT2G13660, ACT1, AT2G09838, AT1G58040, AT5G43040, AT1G49560, NAT8, AT3G17640, AT1G54680, AT5G62330,
AT4G30460, AT5G48780, AT5G01849, AT1G68040, AT1G07210, RAP2.6, AT5G14860, SLD2, SBI1, AT5G67640, AT1G13605, DPE1, AT1G34590, AT1G75163, AT4G27020, EDA34, LSH2, SULTR3;1, AMT1;2, AT1G57765, TED4, AT5G65650, AT1G19710, TET14, emb1129,
SOB5, AT3G18235, SIM, AT3G13760, ADPG1, GLX2-1, AT4G11410, AT1G51840, AT4G02540, AT1G77940, ERD9, AT3G27410, AT4G24780, AT3G58210, AT1G70640, CB5-A, AT4G27720, AAE15, CRY2, ATG8G, AT1G33811, CUL3, AR781, bZIP58, AT1G20070,
RD20, AT4G19950, UBQ1, AT1G53060, AT5G39020, AT5G53500, MAPKKK16, PRX52, SR1, AT4G22580, AT5G39000, AT5G24000, AT3G29305, AT4G24130, MYBR1, SYTC, LOH1, DGS1, AT4G15810, AT3G09440, HIPL2, GH9B17, AT1G12411, AT3G44430, AT5G01280,
GL3, AT3G30733, ArRABA1h, SWI1, AT1G69100, GPAT2, AT2G43850, AT1G01800, AT5G20190, SAP7, RHA3B, AT1G69572, AT3G15357, PUM3, AT3G16740, AT5G01670, ABCC5, MAF1, AT5G19230, AT3G09580, HKT1, UGT72E2, AT5G06260, AT2G16660, LRP1,
XTH4, PES1, AT4G38405, MCM5, AGL98, CYP735A2, AT5G22390, AT5G05657, AT4G11790, Nek7, SAC3B, AT1G64380, COBL11, LAC10, IAA33, ADL6, AT3G59170, AT4G03824, AT2G35155, RHA2A, AGL8, AT3G05980, AT5G44565, AT1G50040, AT2G27950,
AT3G23360, AT5G23920, AT5G19150, NRT1.6, AT3G25805, AT1G34100, AT4G19430, AT1G76460, AT5G11570, AT3G57500, AT4G06700, RGL3, COR314-TM2, AT3G11960, AT2G35540, ERF3, UBP13, AT3G47200, APRR4, PG2, MCM6, MYC3, HRS1, PYRD, AT3G24490,
RBE, ATHAL3B, sks5, CDSP32, AT3G58795, AT5G18320, FIP2, BG_PPAP, AT3G04590, SKL2, AT5G39230, AT3G58770, AT2G36090, AT1G10090, RCAR3, AT3G13500, AT2G28370, AT5G59990, PME44, XTH28, CNGC18, ABCG23, TAF8, CEJ1, UTr7,
UGT84A2, OHP, SP1L2, AT3G51915, BIP1, AT2G32350, AT4G13630, NUDT2, AT5G37590, AT2G26680, AT3G10250, GATA11, AT3G09690, ARF11, EXLA2, AT1G30600, RRP45a, AT4G21570, MEE34, SPL9, AT3G24080, ALL1, FRO1, AT4G01870, CPK25,
CYP94C1, AT4G29735, NAC060, AT4G34500, FAR4, AT2G40450, AT4G13840, AT3G47540, AT5G44850, JAZ6, FLA8, AT2G24780, AT5G59110, UMAMIT15, AT3G07910, LEA4-5, AT5G67010, HHP1, CKI1, AT5G09800, JAR1, AT3G02900, FAF3, RPS2, AT4G10320,
SHS1, ATPMEPCRB, SQS1, HON5, AT4G01990, AT5G59945, AT2G47970, AT3G05910, AT5G41401, AT5G02950, AT2G20060, NUDT18, AT2G37910, CML30, NIP5;1, AT2G45460, AT4G19240, AT2G42080, AT4G22505, NMT2, AT4G39110, AT4G29100, Tic22-IV, AT4G23432, AT1G69590,
AT5G47380, AT1G55440, PBC2, LHCB4.1, AT1G76140, AT5G54661, PHB4, AT2G17695, HVA22C, TGA10, AT2G14450, AT3G02610, SAUR28, ECS1, AT1G72010, GTG2, EXO70H3, IP5PII, AT3G15670, AT5G58800, IBS1, AT4G17700, AT2G27060, AT3G09915, CTR1,
AT5G18540, AT5G53260, ERF13, NUDX13, scpl39, AT4G00238, AT3G44840, TRM33, AT1G68810, AT3G29970, HB30, AT5G38310, AT5G59210, AT1G47565, AT2G31930, AT2G45720, HAP2, AT4G20880, HAT1, TEL1, GATA9, AT5G20090, MIRO2, AT5G37170, AT1G75710,
AT1G43810, SWEET10, AT1G32250, AT3G03670, GOS12, AT1G31540, AT1G02070, AT1G73610, AT5G22160, YAB3, AT1G57810, AT5G61290, AT2G15345, PHT1;3, ARI12, BPEp, BLH8, AT3G55690, AT2G25830, AT5G47050, GRP9, AT1G04910, AT2G25409, RLP33, TAF12,
AT1G71020, AT1G10880, AT1G33265, AT5G19840, AT3G26470, AT1G02870, AT3G09620, AT2G36130, AT3G09505, AT3G48940, IPT8, PK1, AT3G17720, GPT1, AT5G38710, GH9B18, IAA15, AT2G40200, NPC5, AT3G49900, AT4G26055, AT1G05720, AT2G38010, AT1G64510, AT1G47900,
AT5G15880, ACHT3, AT1G80170, AT1G75880, PPDK, PUB15, AT5G05790, AT3G29773, AT3G50210, AT5G04235, EIF2 ALPHA, MIR156g, AT2G34910, PEN2, AT2G27430, WRR4, AT1G75166, RRP4, AT5G52450, SOT12, AT2G16290, ABCB17, AT5G11850, MYB5, ATN1
